Organism: Caenorhabditis elegans
Source: WormEnrichr library Coexpression Predicted GO Biological Process 2018
Set type: genes predicted for the term from their co-expression with genes already linked to it

Genes (179):
mex-6 such-1 eif-2A T12C9.7 puf-6 sart-3 cgh-1 him-3 hcp-2 wrn-1 sdha-2 acly-2 coh-4 exo-1 marc-3 msh-2 inx-14 pgm-3 nfx-1 gld-3 hpr-17 hira-1 plk-1 gld-1 gon-14
ego-1 hrde-1 mrp-4 ints-2 zif-1 cku-70 C17G10.1 wee-1.3 apc-1 rpn-5 aspm-1 prg-1 natc-1 rcor-1 gly-14 mre-11 glp-1 cdc-25.1 let-99 sqv-5 ntl-2.2 ced-3 him-6 spd-5 puf-8
zipt-7.1 clk-2 pold-1 F56D2.2 czw-1 usp28 mex-5 zyg-9 ptr-2 rod-1 Y57A10A.31 uba-1 mex-1 cyb-2.2 F52C6.3 isw-1 daz-1 mes-4 cdt-2 vha-7 pash-1 dna-2 npp-9 fem-3 F52B5.2
sep-1 scc-1 usip-1 cyp-31A3 abi-1 tim-1 ima-2 cye-1 sin-3 npp-6 inx-22 nos-1 fsn-1 ima-1 cec-10 rde-3 ZK973.1 tbcd-1 zyg-11 gfat-2 samp-1 gon-4 him-17 dhhc-6 rpn-2
msh-5 orc-1 K12D12.5 wago-4 ztf-8 pole-1 plk-2 aap-1 cpg-1 ect-2 eri-1 snpc-1.2 drsh-1 tpp-2 rme-2 dagl-2 cas-2 rad-51 rga-3 lex-1 rbg-3 puf-3 coh-3 nish-1 catp-6
T16G12.6 F25G6.9 cdc-48.1 hpo-9 polq-1 drp-1 sel-5 usp-46 nmy-2 meg-2 gpd-1 npp-10 pup-2 puf-5 egg-4 hop-1 kca-1 ufd-3 hcp-1 msh-6 klp-19 met-2 cep-1 ani-2 F26F2.7
gla-3 sun-1 ifet-1 cpb-3 rtel-1 pgap-1 meg-1 xpf-1 zwl-1 sqv-1 npp-14 hsr-9 oma-2 him-1 mut-14 klp-18 spd-2 rrf-3 mut-7 tbc-2 rnp-8 tdc-1 cyp-31A2 npp-15 htp-3
spn-4 aka-1 T05H10.1 daf-18

Gene set: P granule assembly (GO:1903863)
